# PRN1371

Organism: Homo sapiens
Source: Probes & Drugs

Targets (14):
- FLT4 (fms related receptor tyrosine kinase 4): covalent; biochemical pActivity 6.39
- FGFR4 (fibroblast growth factor receptor 4): inhibitor; covalent; biochemical pActivity 7.71
- KCNH2 (potassium voltage-gated channel subfamily H member 2): covalent
- CSF1R (colony stimulating factor 1 receptor): covalent; biochemical pActivity 8.09
- FGFR3 (fibroblast growth factor receptor 3): inhibitor; covalent; biochemical pActivity 8.39
- LYN (LYN proto-oncogene, Src family tyrosine kinase): covalent; biochemical pActivity 6.2
- TAOK2 (TAO kinase 2): biochemical pActivity 5.93
- FGFR2 (fibroblast growth factor receptor 2): inhibitor; covalent; biochemical pActivity 8.89; cellular pActivity 8.59
- EIF2AK3 (eukaryotic translation initiation factor 2 alpha kinase 3): biochemical pActivity 6.1
- JAK3 (Janus kinase 3): covalent; biochemical pActivity 6.25
- BLK (BLK proto-oncogene, Src family tyrosine kinase): covalent; biochemical pActivity 6.43
- BMX (BMX non-receptor tyrosine kinase): covalent; biochemical pActivity 6.57
- KDR (kinase insert domain receptor): covalent; biochemical pActivity 6.15
- FGFR1 (fibroblast growth factor receptor 1): inhibitor; covalent; biochemical pActivity 9.02
